# Etv1 (ets variant 1)

Organism: Mus musculus
Source: TFLink, small- and large-scale evidence

Targets (5):
- Nab2 (Ngfi-A binding protein 2)
- Fgf10 (fibroblast growth factor 10)
- Th (tyrosine hydroxylase)
- Pomc (pro-opiomelanocortin-alpha)
- Ebf1 (early B cell factor 1)
